Organism: Homo sapiens
Source: miEAA, miRWalk GO mature

microRNAs (104):
- hsa-miR-125b-5p
- hsa-miR-125a-5p
- hsa-miR-195-5p
- hsa-miR-374b-5p
- hsa-miR-423-3p
- hsa-let-7a-5p
- hsa-miR-193b-3p
- hsa-miR-103a-3p
- hsa-miR-98-5p
- hsa-miR-200c-3p
- hsa-miR-101-3p
- hsa-miR-133a-3p
- hsa-miR-595
- hsa-miR-181a-5p
- hsa-miR-183-5p
- hsa-miR-10a-3p
- hsa-miR-186-5p
- hsa-miR-9-5p
- hsa-miR-30c-5p
- hsa-miR-155-5p
- hsa-miR-148a-3p
- hsa-miR-299-5p
- hsa-miR-215-5p
- hsa-miR-99b-3p
- hsa-miR-29b-3p
- hsa-miR-608
- hsa-miR-324-3p
- hsa-miR-106b-5p
- hsa-miR-93-3p
- hsa-miR-145-5p
- hsa-miR-142-3p
- hsa-miR-29c-3p
- hsa-miR-320a-3p
- hsa-miR-331-3p
- hsa-miR-93-5p
- hsa-miR-1-3p
- hsa-miR-375-3p
- hsa-miR-744-5p
- hsa-miR-212-3p
- hsa-miR-642a-5p
- hsa-miR-524-5p
- hsa-miR-138-5p
- hsa-miR-24-3p
- hsa-miR-218-5p
- hsa-miR-1226-3p
- hsa-miR-328-3p
- hsa-miR-615-3p
- hsa-miR-216a-5p
- hsa-miR-126-3p
- hsa-miR-483-3p
- hsa-miR-877-3p
- hsa-let-7f-5p
- hsa-mir-31
- hsa-miR-335-5p
- hsa-miR-10a-5p
- hsa-miR-224-5p
- hsa-miR-652-3p
- hsa-miR-222-3p
- hsa-miR-940
- hsa-miR-766-3p
- hsa-miR-185-5p
- hsa-miR-149-5p
- hsa-miR-373-3p
- hsa-miR-532-3p
- hsa-miR-26a-5p
- hsa-miR-124-3p
- hsa-miR-346
- hsa-miR-130b-3p
- hsa-miR-192-5p
- hsa-miR-19b-3p
- hsa-miR-221-3p
- hsa-miR-23b-3p
- hsa-miR-330-3p
- hsa-miR-132-3p
- hsa-let-7e-5p
- hsa-miR-141-3p
- hsa-miR-25-3p
- hsa-miR-29a-3p
- hsa-miR-197-3p
- hsa-miR-200a-3p
- hsa-miR-34a-5p
- hsa-miR-122-5p
- hsa-miR-18a-5p
- hsa-miR-204-5p
- hsa-miR-96-5p
- hsa-miR-128-3p
- hsa-miR-214-3p
- hsa-miR-484
- hsa-miR-21-5p
- hsa-miR-1180-3p
- hsa-let-7b-5p
- hsa-miR-92a-3p
- hsa-miR-130a-3p
- hsa-miR-34b-3p
- hsa-miR-26b-5p
- hsa-miR-31-5p
- hsa-miR-146a-5p
- hsa-let-7d-5p
- hsa-miR-17-5p
- hsa-let-7d
- hsa-miR-137-3p
- hsa-miR-16-5p
- hsa-miR-15b-5p
- hsa-miR-30a-5p

microRNA set: GO0045177 apical part of cell
